microRNA set: phosphatidylcholine metabolic process (GO:0046470)
Species: Homo sapiens
Database: miEAA, GO Annotations indirect mature

microRNAs (80):
hsa-miR-1285-3p hsa-miR-1468-3p hsa-miR-1304-3p hsa-miR-6890-3p hsa-miR-548c-3p hsa-miR-27b-3p hsa-miR-6860 hsa-miR-431-5p hsa-miR-6827-3p hsa-miR-34c-5p hsa-miR-6836-3p hsa-miR-6770-5p hsa-miR-3663-3p hsa-miR-939-3p hsa-miR-759 hsa-miR-627-3p hsa-miR-3120-3p hsa-miR-545-3p hsa-miR-580-3p hsa-miR-1289 hsa-miR-449b-5p hsa-miR-5196-5p hsa-miR-1305 hsa-miR-3152-5p hsa-miR-5586-3p
hsa-miR-135a-5p hsa-miR-548p hsa-miR-4797-5p hsa-miR-449a hsa-miR-4328 hsa-miR-661 hsa-miR-4793-3p hsa-miR-6722-5p hsa-miR-7703 hsa-miR-3158-5p hsa-miR-135b-5p hsa-miR-4684-5p hsa-miR-5571-5p hsa-miR-26b-5p hsa-miR-183-5p hsa-miR-505-3p hsa-miR-924 hsa-miR-6720-5p hsa-miR-27a-3p hsa-miR-196a-3p hsa-miR-766-3p hsa-miR-508-5p hsa-miR-20a-5p hsa-miR-3198 hsa-miR-92a-3p
hsa-miR-6849-3p hsa-miR-335-5p hsa-miR-181d-3p hsa-miR-1253 hsa-miR-3187-5p hsa-miR-34a-5p hsa-miR-4740-3p hsa-miR-6869-5p hsa-miR-5186 hsa-miR-3179 hsa-miR-8064 hsa-miR-612 hsa-miR-4294 hsa-miR-5189-5p hsa-miR-409-5p hsa-miR-6509-5p hsa-miR-221-3p hsa-miR-15a-5p hsa-miR-340-3p hsa-miR-616-3p hsa-miR-548au-3p hsa-miR-558 hsa-miR-3202 hsa-miR-4747-5p hsa-miR-6771-3p
hsa-miR-3135b hsa-miR-513a-5p hsa-miR-92b-3p hsa-miR-6512-3p hsa-miR-4309
